Organism: Homo sapiens
Source: CellMarker 2.0
Tissue: Peripheral blood
Condition: normal

Marker genes (31):
- AZU1 (azurocidin 1): experiment (PMID 35186442)
- CAMP (cathelicidin antimicrobial peptide): experiment (PMID 33296687)
- CD14 (CD14 molecule): experiment (PMID 25799053)
- CD33 (CD33 molecule): experiment (PMID 25799053)
- CD55 (CD55 molecule (Cromer blood group)): experiment (PMID 34721400)
- CD68 (CD68 molecule): reported as GP110; experiment (PMID 2319438)
- CD80 (CD80 molecule): review (PMID 35251050)
- CD86 (CD86 molecule): review (PMID 35251050)
- CEACAM8 (CEA cell adhesion molecule 8): reported as CD66b; company (PMID ); experiment (PMID 25799053); review (PMID 35251050)
- CSF3R (colony stimulating factor 3 receptor): experiment (PMID 35111153)
- CTSG (cathepsin G): experiment (PMID 35186442)
- CXCR1 (C-X-C motif chemokine receptor 1): experiment (PMID 34721400)
- CXCR2 (C-X-C motif chemokine receptor 2): experiment (PMID 34721400, 35111153)
- ELANE (elastase, neutrophil expressed): experiment (PMID 33296687, 35186442)
- FCGR3A (Fc gamma receptor IIIa): reported as CD16; company (PMID ); experiment (PMID 25799053, 34012444, 34721400, 35186442)
- FCGR3B (Fc gamma receptor IIIb): experiment (PMID 35111153, 35186442)
- FPR1 (formyl peptide receptor 1): reported as FMLP; experiment (PMID 2319438)
- FUT4 (fucosyltransferase 4): reported as CD15; company (PMID ); experiment (PMID 16836616, 25799053)
- HLA-DR: experiment (PMID 25799053); review (PMID 35251050)
- IL3RA (interleukin 3 receptor subunit alpha): reported as CD123; experiment (PMID 25799053)
- ITGA4 (integrin subunit alpha 4): company (PMID )
- ITGAL (integrin subunit alpha L): experiment (PMID 34721400)
- ITGAM (integrin subunit alpha M): experiment (PMID 34721400)
- ITGAX (integrin subunit alpha X): experiment (PMID 25799053); review (PMID 35251050)
- LYZ (lysozyme): experiment (PMID 35111153)
- MME (membrane metalloendopeptidase): reported as CD10; experiment (PMID 34721400)
- MPO (myeloperoxidase): experiment (PMID 33296687, 35186442)
- PRTN3 (proteinase 3): experiment (PMID 35186442)
- PTPRC (protein tyrosine phosphatase receptor type C): reported as CD45; review (PMID 35251050)
- SELL (selectin L): reported as CD62L; experiment (PMID 34721400, 35186442)
- SSC: experiment (PMID 34012444)

Cell type: Neutrophil, Peripheral blood
Cell Ontology: CL:0000775
Papers: Neutrophil surface protein markers as indicators of defective chemotaxis in LJP. Journal of periodontology 1990 (PMID 2319438) | Preeclampsia activates circulating immune cells with engagement of the NF-kappaB pathway. American journal of reproductive immunology (New York, N.Y. : 1989) 2006 (PMID 16836616) | A method for identification and analysis of non-overlapping myeloid immunophenotypes in humans. PloS one 2015 (PMID 25799053) | Longitudinal Multi-omics Analyses Identify Responses of Megakaryocytes, Erythroid Cells, and Plasmablasts as Hallmarks of Severe COVID-19. Immunity 2020 (PMID 33296687) | Immunological Biomarkers of Fatal COVID-19: A Study of 868 Patients. Frontiers in immunology 2021 (PMID 34012444) | Immune Response in Severe and Non-Severe Coronavirus Disease 2019 (COVID-26) Infection: A Mechanistic Landscape. Frontiers in immunology 2021 (PMID 34721400) | Single-Cell Transcriptome Analysis of Chronic Antibody-Mediated Rejection After Renal Transplantation. Frontiers in immunology 2022 (PMID 35111153) | Dissecting the mechanism of cytokine release induced by T-cell engagers highlights the contribution of neutrophils. Oncoimmunology 2022 (PMID 35186442)
